# retinoic acid catabolic process

Organism: Macaca mulatta
Source: Gene Ontology annotations
Aspect: biological process
Evidence codes: IBA biological aspect of ancestor; IEA electronic annotation

The chemical reactions and pathways resulting in the breakdown of retinoic acid, one of the three components that makes up vitamin A.

Genes annotated directly (4):
- CYP26A1 (cytochrome P450 family 26 subfamily A member 1): involved in, IEA; IBA
- CYP26B1 (cytochrome P450 family 26 subfamily B member 1): involved in, IEA; IBA
- CYP26C1 (cytochrome P450 family 26 subfamily C member 1): involved in, IBA; IEA
- CYP2W1 (cytochrome P450 family 2 subfamily W member 1): involved in, IEA

Identifier: GO:0034653
Synonyms: retinoic acid breakdown; retinoic acid catabolism; retinoic acid degradation; vitamin A1 acid catabolic process
Parent terms: is a diterpenoid catabolic process; is a fat-soluble vitamin catabolic process; is a retinoic acid metabolic process; is a monocarboxylic acid catabolic process
